PMC2686735__F5
Homo sapiens, Harmonizome dataset PFOCR Pathway Figure Associations 2024

Map of BCR-pathway (Pathway Figure Optical Character Recognition, )

Study: PMC2686735
Link: https://pfocr.wikipathways.org/figures/PMC2686735__F5.html
Set type: pathway
Association: protein-pathway associations extracted from figures in published literature
Measurement: association by literature curation

Genes (15):
SHE, PTEN, BLNK, HRAS, SDS, ELK1, BIK, BAD, RAC1, GSK3B, MAPK13, LYN, GRB2, CDC42, VAV1
